# D-xylulose reductase activity

Organism: Drosophila melanogaster
Source: Gene Ontology annotations
Aspect: molecular function
Evidence codes: ISS sequence or structural similarity

Catalysis of the reaction: NAD+ + xylitol = D-xylulose + H+ + NADH.

Genes annotated directly (1):
- Sodh1 (Sorbitol dehydrogenase 1): enables, ISS

Identifier: GO:0046526
Synonyms: xylitol dehydrogenase activity
Parent terms: is a oxidoreductase activity, acting on the CH-OH group of donors, NAD or NADP as acceptor; is a hexitol dehydrogenase activity
